Peritubular capillary cell, Kidney
Homo sapiens, CellMarker 2.0

Papers: How Many Cell Types Are in the Kidney and What Do They Do. Annual review of physiology 2021 (PMID 34843404)
Tissue: Kidney
Condition: normal

Marker genes (1):
- PLVAP (plasmalemma vesicle associated protein): review (PMID 34843404)
